Organism: Homo sapiens
Source: Gene Ontology annotations
Aspect: molecular function
Evidence codes: EXP inferred from experiment; IBA biological aspect of ancestor; IDA direct assay; IEA electronic annotation; IMP mutant phenotype; ISS sequence or structural similarity; TAS traceable author statement

Genes annotated directly (33):
- DUSP13A: enables, IDA PMID:24531476; IEA
- DUSP12: enables, IDA PMID:10446167; IDA PMID:24531476; IEA
- DUSP15: enables, IDA PMID:24531476
- DCPH1: enables, IDA PMID:32682077; IBA
- PXYLP1: enables, IDA PMID:24425863; TAS; IBA
- PTPRM: enables, IDA (part of positive regulation of D-glucose transmembrane transport; occurs in cell-cell junction; has input CTNND1; directly negatively regulates protein sequestering activity) PMID:10753936
- PRUNE1 (prune exopolyphosphatase 1): enables, IDA PMID:28334956
- SACM1L: enables, IEA; ISS
- PTPRJ: enables, IMP PMID:11259588; IDA PMID:12062403; IDA PMID:12370829; IDA PMID:19494114; 1 more
- DUSP5: enables, IDA PMID:24531476
- DUSP11: enables, IDA PMID:24447265
- PPP5C: enables, IDA (has input MAPT; occurs in brain) PMID:15546861
- PPP1CA: enables, IDA (occurs in cytoplasm; has input IFIH1) PMID:23499489; IDA PMID:26083323; ISS; IEA
- DUSP23: enables, IDA PMID:24531476; IEA
- ENPP1 (ectonucleotide pyrophosphatase/phosphodiesterase 1): enables, IDA PMID:28592560
- DUSP3: enables, IDA PMID:24531476
- THNSL2 (threonine synthase like 2): enables, IEA; ISS PMID:17034760
- DUSP28: enables, IDA PMID:24531476
- PTPRO: enables, ISS
- DUSP10: enables, IDA PMID:16806267; IDA PMID:24531476
- EPHX2 (epoxide hydrolase 2): enables, IDA PMID:12574508; IDA PMID:15196990; IDA (has input lysophosphatidic acid) PMID:24681163
- DUSP16: enables, IDA PMID:11489891; IDA PMID:24531476
- ACP3: enables, IMP PMID:18940592; IMP PMID:22389722; IEA
- EPM2A: enables, IDA PMID:18617530; IEA
- PANK4 (pantothenate kinase 4 (inactive)): enables, EXP PMID:27322068; IBA
- PTPN22: enables, IDA (occurs in monocyte; happens during cellular response to muramyl dipeptide) PMID:23991106
- DUSP4: enables, IDA PMID:24531476
- DUSP8: enables, ISS; IEA
- DUSP18: enables, IDA PMID:24531476
- PPP1CC: enables, ISS; IEA
- ATP1A2 (ATPase Na+/K+ transporting subunit alpha 2): enables, ISS
- PPP1CB: enables, ISS; IEA
- DUSP13B: enables, IDA PMID:24531476; IEA

Genes annotated directly: enables, IBA (4):
- NT5DC1 (5'-nucleotidase domain containing 1)
- PTPDC1
- NT5DC2 (5'-nucleotidase domain containing 2)
- NT5DC3 (5'-nucleotidase domain containing 3)

Genes annotated directly: enables, IEA (44):
- ACP2
- ACP4
- ALPG
- ALPI
- ALPL
- ALPP
- ATP1A1 (ATPase Na+/K+ transporting subunit alpha 1)
- CA3 (carbonic anhydrase 3)
- CTDNEP1
- CTDSP1
- CTDSP2
- CTDSPL
- CTDSPL2
- DUSP26
- DUSP29
- FBP1 (fructose-bisphosphatase 1)
- FBP2 (fructose-bisphosphatase 2)
- FIG4 (FIG4 phosphoinositide 5-phosphatase)
- INPP4A (inositol polyphosphate-4-phosphatase type I A)
- INPP5A (inositol polyphosphate-5-phosphatase A)
- INPP5B (inositol polyphosphate-5-phosphatase B)
- INPP5D (inositol polyphosphate-5-phosphatase D)
- INPP5E (inositol polyphosphate-5-phosphatase E)
- INPP5F (inositol polyphosphate-5-phosphatase F)
- INPP5J (inositol polyphosphate-5-phosphatase J)
- INPP5K (inositol polyphosphate-5-phosphatase K)
- INPPL1
- MDP1
- MINPP1
- NT5C (5', 3'-nucleotidase, cytosolic)
- OCRL (OCRL inositol polyphosphate-5-phosphatase)
- PDXP
- PGP
- PHOSPHO1
- PTEN
- PTPN1
- SSH1
- SSH2
- SSH3
- STYXL2 (serine/threonine/tyrosine interacting like 2)
- SYNJ1 (synaptojanin 1)
- SYNJ2 (synaptojanin 2)
- TPTE
- TPTE2 (transmembrane phosphoinositide 3-phosphatase and tensin homolog 2)

Genes annotated directly: enables, IEA; IBA (4):
HDHD2 LHPP PHOSPHO2 PUDP

Shown not to apply (2):
- EPM2A : enables, IDA PMID:18617530
- SBF1 (SET binding factor 1)

Complexes and other annotated entities (1):
- Prostatic acid phosphatase complex: enables, IDA PMID:22389722

Further genes annotated to more specific terms (189):
ACP1, ACP5, ACP6, ACP7, ANGEL1, ANGEL2, APTX, BCKDK, BPNT1, BPNT2, CAMK2G, CDC14A, CDC14B, CDC14C, CDC25A, CDC25B, CDC25C, CDKN3, CPPED1, CTDP1, DLG1, DUSP1, DUSP14, DUSP19, DUSP2,
DUSP21, DUSP22, DUSP6, DUSP7, DUSP9, DXO, ENOPH1, ENPP3, EYA1, EYA2, EYA3, EYA4, G6PC1, G6PC2, G6PC3, HDDC2, HTT, ILKAP, IMPA1, IMPA2, INPP1, INPP4B, LCK, LPIN1, LPIN2,
LPIN3, MTM1, MTMR1, MTMR14, MTMR2, MTMR3, MTMR4, MTMR6, MTMR7, MTMR8, MYH3, MYH6, MYH8, NANP, NOCT, NT5C1A, NT5C1B, NT5C2, NT5C3A, NT5C3B, NT5DC4, NT5E, NT5M, PALD1, PDP1,
PDP2, PFKFB1, PFKFB2, PFKFB3, PFKFB4, PGAM5, PHLPP1, PHLPP2, PHPT1, PIKFYVE, PIP4P1, PIP4P2, PLPP1, PLPP2, PLPP3, PLPP4, PLPP5, PLPP6, PLPP7, PLPPR1, PLPPR2, PLPPR3, PLPPR4, PLPPR5, PNKP,
PP2D1, PPA1, PPA2, PPEF1, PPEF2, PPM1A, PPM1B, PPM1D, PPM1E, PPM1F, PPM1G, PPM1H, PPM1J, PPM1K, PPM1L, PPM1M, PPM1N, PPP1R3B, PPP1R3C, PPP1R3D, PPP1R3E, PPP2CA, PPP2CB, PPP2R1A, PPP2R2A,
PPP3CA, PPP3CB, PPP3CC, PPP3R1, PPP4C, PPP4R1, PPP6C, PPTC7, PSPH, PTK2, PTP4A1, PTP4A2, PTP4A3, PTPA, PTPMT1, PTPN11, PTPN12, PTPN13, PTPN14, PTPN18, PTPN2, PTPN21, PTPN23, PTPN3, PTPN4,
PTPN5, PTPN6, PTPN7, PTPN9, PTPRA, PTPRB, PTPRC, PTPRD, PTPRE, PTPRF, PTPRG, PTPRH, PTPRK, PTPRN2, PTPRQ, PTPRR, PTPRS, PTPRT, PTPRU, PTPRZ1, RIPK1, RNGTT, RPAP2, SBF1, SGPP1,
SGPP2, SSU72, SSU72L1, SSU72L2, SSU72L3, SSU72L4, SSU72L5, SSU72L6, TAB1, TIGAR, TIMM50, TNS2, UBASH3B, UBLCP1

GO term: phosphatase activity
Catalysis of the hydrolysis of a phosphoric monoester, releasing a phosphate.
Identifier: GO:0016791
Synonyms: phosphoric monoester hydrolase activity
Parent terms: is a phosphoric ester hydrolase activity
Child terms with annotated genes: sn-glycerol 1-phosphatase activity (1); acid phosphatase activity (7); alkaline phosphatase activity (4); polynucleotide 5'-phosphatase activity (3); phosphoprotein phosphatase activity (173); nucleotidase activity (15); phosphatidylglycerophosphatase activity (1); phosphoglycolate phosphatase activity (2); NADP phosphatase activity (1); carbohydrate phosphatase activity (13); pyridoxal phosphatase activity (3); 10-hydroxy-9-(phosphonooxy)octadecanoate phosphatase activity (1); bisphosphoglycerate 3-phosphatase activity (1); L-phosphoserine phosphatase activity (1); thiamine phosphate phosphatase activity (1); lipid phosphatase activity (19); sn-glycerol 3-phosphatase activity (1); acireductone synthase activity (1); polynucleotide 3'-phosphatase activity (2); glycerol-2-phosphatase activity (2); N-acylneuraminate-9-phosphatase activity (1); lysophosphatidic acid phosphatase activity (7); phosphocholine phosphatase activity (2); phosphoethanolamine phosphatase activity (2); inositol phosphate phosphatase activity (20); phosphatidylinositol phosphate phosphatase activity (31); dihydrosphingosine-1-phosphate phosphatase activity (2); 3',5'-nucleotide bisphosphate phosphatase activity (1); NADPH phosphatase activity (1); fructose-1-phosphatase activity (2); RNA 2',3'-cyclic phosphatase activity (2); RNA 2'-phosphatase activity (1); pseudouridine 5'-phosphatase activity (1)
